cerebral palsy
Caenorhabditis elegans, Alliance of Genome Resources disease annotations

A brain disease that is caused by damage to the motor control centers of the developing brain during pregnancy, during childbirth or after birth, which affects muscle movement and balance.

Identifier: DOID:1969
Synonyms: congenital cerebral palsy; CP; infantile cerebral palsy
Parent terms: is a Chronic Brain Damage
Child terms with annotated genes: spastic cerebral palsy (6); Renpenning syndrome (1)
Evidence codes: IEA electronic annotation

Associated genes (3):
- add-1 (Adducin-related protein 1;Class II aldolase/adducin N-terminal domain-containing protein): implicated via orthology, IEA based on hts (Dme)
- add-2 (Adducin-related protein 2;Class II aldolase/adducin N-terminal domain-containing protein): implicated via orthology, IEA based on hts (Dme)
- cnt-2 (Arf-GAP with ANK repeat and PH domain-containing protein cnt-2): implicated via orthology, IEA based on agap1 (Dre)

Further genes annotated to more specific terms (5):
sec-31, epg-6, unc-25, pqbp-1.1, vab-19
